Transcription factor: GSC2 (goosecoid homeobox 2)
Species: Homo sapiens
Database: ChEA3 tissue library, urinary
Content: genes co-expressed with the factor in samples of this tissue

Co-expressed genes (300):
ZNF598, RBM20, CEP57L1P1, ESRRAP1, ADIPOR1P2, KSR1P1, PRR18, RP11-41L14.1, RPL7AP73, PKD1P6, BICC1, HNRNPFP1, GBP1P1, SLC25A1P3, AC006538.4, GJD2, HMGB1P48, NBPF17P, FKBP4P6, ZNF703, AC009299.5, PKNOX2, AC002069.5, NXT1P1, EEF1A1P2,
EIF4A1P7, CTD-2033A16.2, RNPS1P1, INSM1, RPS2P52, DNAJB5P1, AC037459.4, HMX1, RP11-552E4.2, RP6-186E3.1, SEPTIN7P4, ZNF574, POM121L3P, RPL5P7, RP11-166J5.1, CDC42SE1, POM121L8P, AL050303.12, AJM1, RP5-1128N12.2, NUTF2P8, FAM90A14, SEPTIN7P5, ZFP64P1, HOMER2P2,
FAM90A8, AC002310.13, FEM1AP1, NPM1P14, HNRNPCL3, RPL4P5, MKNK2P1, RP11-356O22.4, FRMD8P1, RP11-496I2.4, GBX2, ACTG1P16, RP11-296L22.7, FEM1AP2, PIEZO1P2, KRT18P42, NHP2P2, RP11-296P7.4, RP11-710M11.1, RP11-227D13.2, LRFN1, RP11-2C24.5, CCT6P4, ZNF807P, RPS2P45,
AC003006.7, RP11-713C19.2, KCNJ18, RP3-469D22.1, HSPA8P8, RP11-90H3.1, RP11-274J15.2, RP5-1107A17.2, EPHA8, KRT18P17, AC098826.4, RPL7P54, BCAR1P1, RP5-827C21.1, RP1-309K20.6, FAM90A9, LPCAT2BP, ACTBP8, KRT18P25, RP11-377D9.1, RP11-395C17.1, MAPK8IP2, CHCHD2P6, BHLHA9, LMTK1,
PBX2P1, CTB-33G10.1, BCLAF1P1, SMIM45, RPL21P127, AC127383.1, RP5-837M10.1, TUBBP1, NBPF13P, FOXO3B, FEV, RP11-533F5.2, ZNF282, FSCN1P1, VRK3, PPP1R26P1, FOXB1, FAM90A3, FAM90A5, GNG13, MRPS21P6, AC092170.1, ERICH3, RP11-6K23.1, WBP1LP6,
RP11-361F15.5, FOXD1, ALG1L14P, RP11-552O4.2, FCGR2A, AP000354.2, METTL8P1, SCAF1, TBPL2, RP11-627K11.1, HMGB2P1, RP11-261C10.8, RPSAP10, EIF4BP8, PGGT1BP2, URB2, NF1P5, PRELID3BP6, AC090958.1, XRCC6P2, GAPDHP2, KIF26A, ATP1A3, RSPH6A, RPL27AP5,
UBL4B, CTD-2571E19.3, AC093698.1, RP11-467L19.11, ZXDA, NF1P7, HNRNPCL4, TUBB8P4, NUP210P1, TNRC18P3, SKI, CCT7P2, FRG2EP, CICP20, ANP32D, RP11-463C8.4, SCAND3, RP11-424C20.2, CAPN15, OSTF1P1, MAP3K10, RP11-476M19.1, ATP5F1AP3, FAM90A16, GUCA1B,
FBXL19, CTU1, MNX1, RP11-561B11.1, UTF1, AC011530.4, RP11-278L15.6, AC012354.8, RP11-51L5.3, SOCS7, RP11-83J16.1, ARHGDIA, KRT18P8, PHB1P11, RP11-274J2.1, RP11-405A12.1, MKRN4P, ISL2, CASKIN1, EEF1GP5, RGS9BP, NTN3, RPL9P18, RPS26P28, P2RY11,
MBD3, PAICSP6, BRD9P2, GJC2, LRP3, RP3-347M6.2, RPS2P6, SPHAR, RP11-125H8.1, ZNF536, NOXO1, YY1, H2AC3P, RPSAP46, TIGD5, CCDC166, TCAF1P1, HERC2P10, TLX3, PRR12, SETD1B, ZNF37CP, RP11-366M4.1, DUS3L, FASTK,
PPIAP25, PAK4, ATF4P4, AC021016.7, CTD-2375G15.1, RP11-388M20.7, RPL3P10, CERS1, CNNM1, KIF4B, SKOR1, EEF1A1P8, RPL32P31, PGAM1P9, TLX1, GRIN3B, RP11-1H8.4, AKR1D1P1, POM121L4P, ZNF787, ZSCAN5C, ZC3H4, FOXI3, MARK2P9, PHB1P3,
RP11-12D5.5, SH2B2, YBX3P1, TOX4P1, SDK2, RP11-578F21.10, KMT2B, GAPDHP1, NTF6A, RP11-276H19.4, AC002310.11, HNRNPA1P47, KRT8P23, FZD9, ELK2AP, NPM1P33, RP11-206P5.2, PROB1, AC129492.1, PRRC2A, ZNF646, HSP90AA4P, FBXL14, RPS24P13, EEF1GP4,
TMEM105, PARP1P1, RP11-254A17.1, TMEM240, ZIC2, RP3-341D10.1, HSP90AA2P, EIF4BP9, TBL3, RPSAP4, NPIPB7, CDC20P1, GPSM1, RP11-638L3.4, NBPF25P, RP11-889L3.1, NKX2-4, FZD8, TMEM161BP1, TUBBP10, CTD-2194F4.2, RP11-528A10.1, KRT8P13, RP11-333A23.2, EDC3
